Phenotype: increased level of large-Y replication intermediates
Species: Schizosaccharomyces pombe
Database: PomBase single-locus phenotype annotations
Description: A cell phenotype in which the level of large Y-shaped DNA replication intermediates is greater than normal. Large Y-shaped intermediates are formed late in the passive replication of a DNA region by a replication fork moving from outside the region.
Identifier: FYPO:0005361
Synonyms: increased level of large Y-shaped DNA replication intermediates; increased level of large-Y replication intermediates during vegetative growth
Parent terms: is a abnormal vegetative cell phenotype

Genes whose perturbation gives this phenotype (2):
- rtf2 (DNA replication termination factor Rtf2): rtf2delta (deletion, gel electrophoresis) PMID:19416828; rtf2-1 (partial_amino_acid_deletion, Not assayed or wild type, gel electrophoresis) PMID:19416828
- srs2 (UvrD subfamily ATP-dependent DNA helicase): srs2delta (deletion, gel electrophoresis) PMID:19416828
